dbGAP Gene-Trait Associations
Organism: Homo sapiens
Source: Harmonizome
Gene-trait associations curated from genetic association studies

Odontogenesis: EDA, MSRB3, IGF2BP1, RAD51B
  The process whose specific outcome is the progression of a tooth or teeth over time, from formation to the mature structure(s). A tooth is any hard bony, calcareous, or chitinous organ found in the mouth or pharynx of an animal and used in procuring or masticating food. (Gene Ontology, GO_0042476)
Polycystic Ovary Syndrome: THADA, LHCGR, STON1-GTF2A1L, DENND1A
  A complex disorder characterized by infertility, HIRSUTISM; OBESITY; and various menstrual disturbances such as OLIGOMENORRHEA; AMENORRHEA; ANOVULATION. Polycystic ovary syndrome is usually associated with bilateral enlarged ovaries studded with atretic follicles, not with cysts. The term, polycystic ovary, is misleading. (Experimental Factor Ontology, EFO_0000660)
Adiposity: FTO, TFAP2B, TRHR, TBCE
  disease cluster belonging to disease group metabolic (Genetic Association Database)
Nephrolithiasis: RGS14, DGKH
  Formation of stones in the KIDNEY. (Experimental Factor Ontology, EFO_0004253)
Tooth Eruption: ADK, CACNA1S
  The tooth development process in which the teeth enter the mouth and become visible. (Gene Ontology, GO_0044691)
Dysplastic Nevus Syndrome: PLA2G6
  OMIM mapping confirmed by DO. [SN]. (Human Disease Ontology, DOID_10041)
Exercise: PAPSS2
  Activity that requires physical or mental exertion, especially when performed to develop or maintain fitness. (Experimental Factor Ontology, EFO_0000483)
Optic Nerve: MYPN, LRP1B
  The optic nerve is the nerve that connects the eye to the brain and carries the impulses formed by the retina to the visual cortex of the brain. (BRENDA Tissue and Enzyme Source Ontology, BTO_0000966)
Sexual Dysfunctions, Psychological: MDGA2, ADAMTS19, PVALB, EPC1
Caudate Nucleus: WDR41, GMDS
  One of the centrally-located portions of the brain affected by Huntington's Disease. Speech and swallowing problems arise when this region and another region called the putamen are affected. (BRENDA Tissue and Enzyme Source Ontology, BTO_0000211)
Cerebrum: TRIM65, TRIM47
Frontal Lobe: CNTN5, ROBO2, ERBB4
  Front part of the brain, involved in planning, organizing, problem solving, selective attention, personality and a variety of higher cognitive functions including behavior and emotions. (BRENDA Tissue and Enzyme Source Ontology, BTO_0000484)
Hypertriglyceridemia: ZPR1, GCKR, BAZ1B
  A condition of elevated levels of TRIGLYCERIDES in the blood. (Experimental Factor Ontology, EFO_0004211)
Functional Laterality: PCSK6
  Behavioral manifestations of cerebral dominance in which there is preferential use and superior functioning of either the left or the right side, as in the preferred use of the right hand or right foot. (Experimental Factor Ontology, EFO_0003889)
Emphysema: BICD1, ADARB2
  A subcategory of chronic obstructive pulmonary disease (COPD). It occurs in people who smoke and suffer from chronic bronchitis. It is characterized by inflation of the alveoli, alveolar wall damage, and reduction in the number of alveoli, resulting in difficulty breathing. (Experimental Factor Ontology, EFO_0000464)
Drinking Behavior: ALDH2, CCDC63
  Behaviors associated with the ingesting of water and other liquids; includes rhythmic patterns of drinking (time intervals - onset and duration), frequency and satiety. (Experimental Factor Ontology, EFO_0004315)
Osteitis Deformans: OPTN
  A bone formation disease that has_material_basis_in hyperactive osteoclast which results_in abnormal osteoblast bone formation located_in skull, located_in pelvis, located_in vertebral column, located_in set of limbs. (Human Disease Ontology, DOID_5408)
Intelligence: ZNF365, DEPDC5, CNTN4, ELSPBP1
  The ability to learn and to deal with new situations and to deal effectively with tasks involving abstractions. (Experimental Factor Ontology, EFO_0004337)
Anthropometry: SGCD, TMEM225B
  Anthropometry is a measurement of the size, weight, and proportions of the human or other primate body. (Experimental Factor Ontology, EFO_0004302)
Nevirapine: CCHCR1, POLR3G
Depression: RORA, EIF3F, CDH13, GRM8
  A condition characterized by pervasive dysphoric mood, loss of interests, and inability to experience pleasure. (Human Phenotype Ontology, HP_0000716)
Restless Legs Syndrome: MEIS1, MAP2K5, BTBD9, PTPRD
  A central nervous system disease characterized by throbbing, pulling creeping or other unpleasant sensations in the legs and the irresistible urge to move them. (Human Disease Ontology, DOID_0050425)
Acetaminophen: LMX1A, ETNK2
Acenocoumarol: CYP4F2, CYP2C19
Peptides, Cyclic: BTNL2
  disease cluster belonging to disease group immune (Genetic Association Database)
Caffeine: CYP1A1, CYP1A2, BAZ1B, PROX2, FANCA
  A trimethylxanthine in which the three methyl groups are located at positions 1, 3, and 7. A purine alkaloid that occurs naturally in tea and coffee. (Chemical Entities of Biological Interest Ontology, CHEBI_27732)
Cornea: COL5A1, MTARC2, FAM13A
  The transparent part of the coat of the eyeball that covers the iris and pupil and admits light to the interior. (BRENDA Tissue and Enzyme Source Ontology, BTO_0000286)
Dehydroepiandrosterone Sulfate: ZKSCAN5, ARPC1A, TRIM4, AGK
  A steroid sulfate that is the 3-sulfate of dehydroepiandrosterone. (Chemical Entities of Biological Interest Ontology, CHEBI_16814)
Psychomotor Performance: APOC1
  The coordination of a sensory or ideational (cognitive) process and a motor activity. (Experimental Factor Ontology, EFO_0004362)
Kidney Calculi: CLDN14
